phototropism
Arabidopsis thaliana, Gene Ontology annotations

The movement of an organism, or part of an organism, in response to a light stimulus, usually toward or away from it.

Identifier: GO:0009638
Parent terms: is a tropism; is a response to blue light
Aspect: biological process
Evidence codes: IBA biological aspect of ancestor; IEA electronic annotation; IGI genetic interaction; IMP mutant phenotype

Genes annotated directly (28):
- CRY2 (cryptochrome 2): involved in, IMP PMID:12857830; IEA
- PHYA (phytochrome A): acts upstream of or within, IMP PMID:14686433 | involved in, IBA
- GRV2 (DNAJ heat shock N-terminal domain-containing protein): involved in, IMP PMID:15466218
- PHYD (phytochrome D): involved in, IBA
- PHYE (phytochrome E): involved in, IBA
- ATPK7 (Protein kinase superfamily protein): acts upstream of or within, IMP PMID:29490064
- ANNAT1 (annexin 1): involved in, IGI with ANNAT1, ANNAT2 PMID:35079328
- PIF4 (phytochrome interacting factor 4): acts upstream of or within, IMP PMID:32554507
- ANNAT2 (annexin 2): involved in, IGI with ANNAT1, ANNAT2 PMID:35079328
- PKS4 (phytochrome kinase substrate 4): acts upstream of or within, IGI with PKS2, PKS1 PMID:16777956 | involved in, IEA; IBA
- D6PKL1 (D6 protein kinase like 1): acts upstream of or within, IMP PMID:29490064
- AT3G44610 (Protein kinase superfamily protein): acts upstream of or within, IMP PMID:29490064
- NPH3 (Phototropic-responsive NPH3 family protein): acts upstream of or within, IMP PMID:7773019 | involved in, IBA
- PKS1 (phytochrome kinase substrate 1): involved in, IEA; IBA
- PHYB (phytochrome B): acts upstream of or within, IMP PMID:14686433 | involved in, IBA
- NPH4 (Transcriptional factor B3 family protein / auxin-responsive factor AUX/IAA-like protein): acts upstream of or within, IMP PMID:10364413
- AT5G03640 (Protein kinase superfamily protein): acts upstream of or within, IMP PMID:29490064
- D6PKL2 (D6 protein kinase like 2): acts upstream of or within, IMP PMID:29490064 | involved in, IBA
- AT2G44830 (Protein kinase superfamily protein): acts upstream of or within, IMP PMID:29490064
- PHOT1 (phototropin 1): acts upstream of or within, IMP PMID:9405347 | involved in, IEA
- PHYC (phytochrome C): involved in, IBA
- PKS2 (phytochrome kinase substrate 2): involved in, IEA; IBA
- PHOT2 (phototropin 2): acts upstream of or within, IMP PMID:11371609; IGI with RCN1 PMID:20139163 | involved in, IEA
- CRY1 (cryptochrome 1): acts upstream of or within, IMP PMID:32554507 | involved in, IMP PMID:12857830; IMP PMID:8528277; IEA
- D6PK (D6 protein kinase): acts upstream of or within, IMP PMID:29490064
- RPT2 (Phototropic-responsive NPH3 family protein): acts upstream of or within, IMP PMID:10662859 | involved in, IBA
- EHB1 (Calcium-dependent lipid-binding (CaLB domain) family protein): acts upstream of or within, IMP PMID:21367967
- AT1G18810 (phytochrome kinase substrate-like protein): involved in, IEA; IBA

Shown not to apply (2):
- ARG1 (Chaperone DnaJ-domain superfamily protein): involved in, IMP PMID:9927707
- WAV2 (alpha/beta-Hydrolases superfamily protein): involved in, IMP PMID:15659627
